Survival motor neuron protein (SMN1)
Therapeutic Target Database, successful target

Gene: SMN1
Synonyms: SMNT; SMNC; SMN2; SMN; Gemin-1; Component of gems 1
Function: Thereby, plays an important role in the splicing of cellular pre-mRNAs. Most spliceosomal snRNPs contain a common set of Sm proteins SNRPB, SNRPD1, SNRPD2, SNRPD3, SNRPE, SNRPF and SNRPG that assemble in a heptameric protein ring on the Sm site of the small nuclear RNA to form the core snRNP. In the cytosol, the Sm proteins SNRPD1, SNRPD2, SNRPE, SNRPF and SNRPG are trapped in an inactive 6S pICln-Sm complex by the chaperone CLNS1A that controls the assembly of the core snRNP. Dissociation by the SMN complex of CLNS1A from the trapped Sm proteins and their transfer to an SMN-Sm complex triggers the assembly of core snRNPs and their transport to the nucleus. Ensures the correct splicing of U12 intron-containing genes that may be important for normal motor and proprioceptive neurons development. Also required for resolving RNA-DNA hybrids created by RNA polymerase II, that form R-loop in transcription terminal regions, an important step in proper transcription termination. May also play a role in the metabolism of small nucleolar ribonucleoprotein (snoRNPs). The SMN complex plays a catalyst role in the assembly of small nuclear ribonucleoproteins (snRNPs), the building blocks of the spliceosome.

Drugs by highest clinical status
Approved: Zolgensma
Phase 3: LMI070 (modulator)
Phase 1/2: RG7800 (modulator)
